Organism: Homo sapiens
Source: Enrichr library DisGeNET
Set type: genes associated with a disease
Resource: https://www.disgenet.org

Genes (22):
- NRAS (NRAS proto-oncogene, GTPase)
- RASA2 (RAS p21 protein activator 2)
- KAT6B (lysine acetyltransferase 6B)
- PTPN11 (protein tyrosine phosphatase non-receptor type 11)
- SOS2 (SOS Ras/Rho guanine nucleotide exchange factor 2)
- GATA4 (GATA binding protein 4)
- OBSL1 (obscurin like cytoskeletal adaptor 1)
- COL2A1 (collagen type II alpha 1 chain)
- RRAS (RAS related)
- FBN1 (fibrillin 1)
- SOS1 (SOS Ras/Rac guanine nucleotide exchange factor 1)
- RAF1 (Raf-1 proto-oncogene, serine/threonine kinase)
- KRAS (KRas proto-oncogene, GTPase)
- BMPER (BMP binding endothelial regulator)
- KIF22 (kinesin family member 22)
- CCDC8 (coiled-coil domain containing 8 subunit of 3M complex)
- LZTR1 (leucine zipper like post translational regulator 1)
- RIT1 (Ras like without CAAX 1)
- CUL7 (cullin 7)
- EIF2AK3 (eukaryotic translation initiation factor 2 alpha kinase 3)
- BRAF (B-Raf proto-oncogene, serine/threonine kinase)
- A2ML1 (alpha-2-macroglobulin like 1)

Gene list: Enlarged thorax
